# RNF219

Organism: Homo sapiens
Source: miEAA, NPInter mature

microRNAs (96):
- hsa-miR-569
- hsa-miR-373-3p
- hsa-miR-1261
- hsa-miR-301a-3p
- hsa-miR-23a-3p
- hsa-miR-195-3p
- hsa-miR-181c-3p
- hsa-miR-3163
- hsa-miR-548a-3p
- hsa-miR-519b-3p
- hsa-miR-335-3p
- hsa-miR-548c-3p
- hsa-miR-545-3p
- hsa-miR-212-3p
- hsa-miR-301b-3p
- hsa-miR-4308
- hsa-miR-1976
- hsa-miR-153-3p
- hsa-miR-23b-3p
- hsa-miR-148a-3p
- hsa-miR-520f-3p
- hsa-miR-770-5p
- hsa-miR-150-3p
- hsa-miR-520g-3p
- hsa-miR-409-3p
- hsa-miR-589-3p
- hsa-miR-942-5p
- hsa-miR-302a-3p
- hsa-miR-548f-3p
- hsa-miR-7-1-3p
- hsa-miR-383-5p
- hsa-miR-520d-3p
- hsa-miR-519c-3p
- hsa-miR-454-3p
- hsa-miR-511-5p
- hsa-miR-616-3p
- hsa-miR-548u
- hsa-miR-7-2-3p
- hsa-miR-526b-3p
- hsa-miR-3133
- hsa-miR-1283
- hsa-miR-103a-2-5p
- hsa-miR-30e-3p
- hsa-miR-660-5p
- hsa-miR-556-3p
- hsa-miR-520a-3p
- hsa-miR-302c-3p
- hsa-miR-130b-3p
- hsa-miR-132-3p
- hsa-miR-30a-3p
- hsa-miR-144-3p
- hsa-miR-519a-3p
- hsa-miR-30d-3p
- hsa-miR-148b-3p
- hsa-miR-412-3p
- hsa-miR-331-3p
- hsa-miR-222-3p
- hsa-miR-372-3p
- hsa-miR-205-3p
- hsa-miR-16-2-3p
- hsa-miR-3146
- hsa-miR-192-3p
- hsa-miR-4276
- hsa-miR-532-3p
- hsa-miR-380-3p
- hsa-miR-107
- hsa-miR-1825
- hsa-miR-587
- hsa-miR-218-1-3p
- hsa-miR-888-3p
- hsa-miR-520c-3p
- hsa-miR-494-3p
- hsa-miR-513a-3p
- hsa-miR-152-3p
- hsa-miR-302b-3p
- hsa-miR-329-3p
- hsa-miR-615-3p
- hsa-miR-2114-3p
- hsa-miR-520h
- hsa-miR-4295
- hsa-miR-603
- hsa-miR-101-3p
- hsa-miR-411-3p
- hsa-miR-29a-3p
- hsa-miR-379-3p
- hsa-miR-570-3p
- hsa-miR-1248
- hsa-miR-656-3p
- hsa-miR-215-5p
- hsa-miR-767-3p
- hsa-miR-922
- hsa-miR-302d-3p
- hsa-miR-130a-3p
- hsa-miR-338-3p
- hsa-miR-873-5p
- hsa-miR-1264
